Organism: Caenorhabditis elegans
Source: Alliance of Genome Resources disease annotations
Evidence codes: IEA electronic annotation

Associated genes (4):
- coh-1 (Rad21/Rec8-like protein C-terminal eukaryotic domain-containing protein;Rad21_Rec8 domain-containing protein): implicated via orthology, IEA based on MCD1 (Sce)
- eco-1 (N-acetyltransferase ESCO2): implicated via orthology, IEA based on ECO1 (Sce), ESCO2 (Hsa), esco2 (Dre)
- scc-1 (Sister chromatid cohesion protein 1): implicated via orthology, IEA based on MCD1 (Sce)
- sec-23 (Protein transport protein SEC23): implicated via orthology, IEA based on SEC23 (Sce)

Disease: Roberts syndrome
A syndrome characterized by tetraphocomelia, craniofacial anomalies, growth retardation, intellectual disability, and cardiac and renal abnormalities that has material basis in homozygous or compound heterozygous mutation in the ESCO2 gene on chromosome 8p21.1.
Identifier: DOID:5325
Synonyms: Appelt-Gerken-Lenz syndrome; hypomelia hypotrichosis facial hemangioma syndrome; long bone deficiencies associated with cleft lip-palate; pseudothalidomide syndrome; RBS; Roberts-SC phocomelia syndrome
Parent terms: is a autosomal recessive disease; is a syndrome; is a Ectromelia; is a Hypertelorism; is a Craniofacial Abnormalities
